Transcription factor: Kr (Kruppel)
Species: Drosophila melanogaster
Database: TFLink, small-scale evidence

Targets (9):
- hb (hunchback): DNase I footprinting,chromatin immunoprecipitation assay,inferred by curator [GTRD,ORegAnno,REDfly]; PMID 2797150, 26578589, 27924024, 20965965
- Ubx (Ultrabithorax): DNase I footprinting,inferred by curator [ORegAnno,REDfly]; PMID 20965965, 1687458, 26578589
- abd-A (abdominal A): DNase I footprinting,inferred by curator [ORegAnno,REDfly]; PMID 20965965, 10644409, 26578589
- hry (hairy): DNase I footprinting,inferred by curator [ORegAnno,REDfly]; PMID 26578589, 9507113, 9250684, 20965965, 7607084
- salm (spalt major): DNase I footprinting,inferred by curator [ORegAnno,REDfly]; PMID 20965965, 9376314, 26578589
- eve (even skipped): DNase I footprinting,inferred by curator [ORegAnno,REDfly]; PMID 2507923, 1683715, 26578589, 20965965
- kni (knirps): DNase I footprinting,inferred by curator [ORegAnno,REDfly]; PMID 20965965, 26578589, 7617036
- ko (knockout): DNase I footprinting,inferred by curator [ORegAnno,REDfly]; PMID 20965965, 26578589, 9311990; DNase I footprinting,inferred by curator [ORegAnno,REDfly]; PMID 20965965, 26578589, 9311990
- en (engrailed): DNase I footprinting,inferred by curator [ORegAnno,REDfly]; PMID 20965965, 26578589, 1671661
